# decreased histone H3-K9 methylation during vegetative growth

Organism: Schizosaccharomyces pombe
Source: PomBase single-locus phenotype annotations

A cellular process phenotype observed in the vegetative growth phase of the life cycle in which methylation of lysine at position 9 of histone H3 occurs to a lower extent than normal.

Genes whose perturbation gives this phenotype (3):
- ccr4 (CCR4-Not complex subunit Ccr4): ccr4delta (deletion, Chromatin immunoprecipitation experiment) PMID:26942678
- erh1 (protein erh1): erh1delta (deletion, Chromatin immunoprecipitation experiment) PMID:26942678
- pho1 (extracellular acid phosphatase Pho1): pho1-ncRNAdelta (partial_nucleotide_deletion, Not assayed or wild type, Chromatin immunoprecipitation experiment) PMID:24210919

Further genes annotated to more specific terms (107):
- arb1 (argonaute inhibitor protein 1)
- clr1 (SHREC complex intermodule linker subunit Clr1)
- hht2 (histone H3 h3.2)
- dsh1 (protein dsh1)
- cut3 (condensin complex SMC subunit Smc4)
- mcm2 (MCM DNA helicase complex subunit Mcm2)
- ubc4 (ubiquitin-conjugating enzyme Ubc4)
- snf59 (SWI/SNF complex subunit Snf59)
- lsd2 (histone demethylase SWIRM2)
- rdp1 (RNA-directed RNA polymerase (RDRC) Rdp1)
- rpt4 (proteasome regulatory subunit Rpt4)
- snf5 (SWI/SNF complex subunit Snf5)
- tor2 (TORC1 serine/threonine protein kinase Tor2)
- rik1 (CLRC ubiquitin ligase complex WD repeat protein Rik1)
- atf1 (Atf-CREB family transcription factor Atf1)
- dpb3 (DNA polymerase epsilon Dpb3)
- rpb2 (DNA-directed RNA polymerase II subunit Rpb2)
- raf1 (CLRC ubiquitin ligase complex WD repeat subunit Raf1/Dos1)
- ssu72 (RNA polymerase II CTD phosphatase Ssu72)
- hht1 (histone H3 h3.1)
- mtl1 (exosome RNA helicase subunit Mtl1)
- cul4 (CLRC complex subunit, cullin 4)
- wis1 (mitogen-activated protein kinase kinase Wis1)
- pir2 (C2H2-type zinc finger domain-containing protein)
- ssm4 (dynactin microtubule-binding subunit, p150-Glued Ssm4)
- dri1 (RNA-binding protein involved in heterochromatin assembly Dri1)
- lem2 (LEM domain nuclear inner membrane protein Heh1/Lem2)
- csn1 (COP9/signalosome complex subunit Csn1)
- mlo3 (RNA-binding protein Mlo3)
- rhp6 (ubiquitin-conjugating enzyme E2 2)
- set3 (putative histone H3 lysine methyltransferase Set3)
- ago1 (argonaute)
- rbm10 (RNA-binding protein)
- rmr1 (meiotic recombination protein)
- smd3 (Sm snRNP core protein Smd3)
- lid2 (Lid2 complex histone demethylase subunit Lid2)
- sgf73 (SAGA complex deubiquitinating submodule subunit Sgf73)
- csn2 (COP9/signalosome complex subunit Csn2)
- iss10 (protein Iss10)
- epe1 (Jmjc domain-containing protein Epe1)
- mmi1 (YTH family RNA-binding protein Mmi1)
- mrc1 (claspin)
- tls1 (splicing factor Tls1)
- rmn1 (MTREC (exosome adaptor) complex RNA-binding subunit Rmn1)
- ers1 (RNA-silencing factor Ers1)
- msc1 (Swr1 complex histone demethylase subunit Msc1)
- amo1 (nuclear rim protein Amo1)
- nuc2 (anaphase-promoting complex TPR lobe subcomplex subunit Apc3)
- hsp104 (heat shock protein Hsp104)
- saf1 (splicing-associated factor Saf1)
- tor1 (TORC2 serine/threonine protein kinase Tor1)
- pob3 (histone H2A-H2B chaperone, FACT complex subunit Pob3)
- cwf10 (GTPase Cwf10)
- sir2 (histone deacetylase, Sirtuin family, NAD-dependent Sir2)
- SPOM_SPAC4H3.06 (uncharacterized protein)
- arb2 (argonaute binding protein 2)
- ddb1 (protein Ddb1)
- tas3 (RITS complex subunit 3)
- tri1 (CAF1 family ribonuclease)
- clr3 (class 2 histone deacetylase Clr3)
- nur1 (protein nur1)
- hsp90 (Hsp90 chaperone)
- swd22 (Set1C-histone-H3K4 methyltransferase complex subunit Swd2)
- swi6 (heterochromatin (HP1) family chromodomain protein Swi6)
- red1 (protein Red1)
- rrp6 (exosome 3'-5' exoribonuclease subunit Rrp6)
- sde2 (splicing regulator Sde2)
- hht3 (histone H3 h3.3)
- prp16 (ATP-dependent RNA helicase Prp16)
- ckb1 (CK2 family regulatory subunit Ckb1)
- spt16 (histone H2A-H2B chaperone, FACT complex subunit Spt16)
- pac1 (double-strand-specific ribonuclease Pac1)
- cid16 (poly(A) polymerase Cid16)
- dpb4 (DNA polymerase epsilon subunit Dpb4)
- abo1 (ATPase histone chaperone Abo1)
- rix1 (ribosome biogenesis protein Rix1)
- iss1 (fip1-like pre-mRNA polyadenylation factor)
- mot2 (CCR4-Not complex subunit Mot2)
- mas5 (DNAJ domain-containing protein Mas5)
- clr4 (histone lysine H3-K9 methyltransferase (Suv39) Clr4)
- pds5 (sister chromatid cohesion factor Pds5)
- red5 (zinc finger CCCH domain-containing protein)
- pcf1 (histone H3-H4 chaperone, CAF assembly factor (CAF-1) complex subunit A Pcf1)
- cid14 (TRAMP complex poly(A) polymerase subunit Cid14)
- lsd1 (histone demethylase SWIRM1)
- raf2 (CLRC ubiquitin ligase complex subunit Raf2)
- asf1 (histone H3-H4 chaperone Asf1)
- seb1 (poly(A)site selection protein Seb1)
- saf5 (protein saf5)
- pab2 (poly(A)-binding protein Pab2)
- hrp3 (CHD family chromatin remodeller Hrp3)
- dcr1 (dicer)
- rpb1 (DNA-directed RNA polymerase II subunit Rpb1)
- spt6 (transcription elongation factor Spt6)
- chp1 (heterochromatin (HP1) family chromodomain protein Chp1)
- stc1 (CLRC complex-Argonaute linker protein Stc1)
- nrl1 (NRDE-2 family protein)
- mst2 (histone acetyltransferase Mst2)
- caf1 (CCR4-NOT core DEDD family RNase subunit Caf1)
- cdc20 (DNA polymerase epsilon catalytic subunit Cdc20)
- shf1 (histone H2B-K119 ubiquitin ligase complex (HULC) subunit Shf1)
- prp10 (U2 snRNP-associated protein SF3B1)
- chp2 (heterochromatin (HP1) family chromodomain protein Chp2)
- cay1 (cactin)
- cut9 (anaphase-promoting complex TPR lobe subcomplex subunit Cut9/Apc6)
- cut4 (anaphase-promoting complex platform subcomplex scaffold subunit Apc1)
- clr6 (class 1 histone deacetylase Clr6)

Identifier: FYPO:0000872
Synonyms: decreased histone H3 K9 methylation during vegetative growth; decreased histone H3K9me during vegetative growth; decreased histone lysine H3 K9 methylation during vegetative growth; reduced histone H3-K9 methylation during vegetative growth
Parent terms: is a abnormal histone H3-K9 methylation during vegetative growth; is a decreased histone methylation during vegetative growth
Child terms with annotated genes: decreased histone H3-K9 dimethylation during vegetative growth (63); decreased histone H3-K9 trimethylation during vegetative growth (33); decreased histone H3-K9 methylation at centromere outer repeat during vegetative growth (24); decreased histone H3-K9 methylation at heterochromatin island during vegetative growth (9); decreased histone H3-K9 methylation at heterochromatin domain during vegetative growth (6); decreased histone H3-K9 methylation at silent mating-type cassette during vegetative growth (17); decreased histone H3-K9 methylation at subtelomeric heterochromatin during vegetative growth (5); decreased histone H3-K9 methylation at centromere inner repeat during vegetative growth (2)
